# HIC2 (HIC ZBTB transcriptional repressor 2)

Organism: Homo sapiens
Source: TFLink, small- and large-scale evidence

Targets (2):
ALPK1, CHD1
